Organism: Homo sapiens
Source: Enrichr library Rummagene signatures
Set type: gene sets mined from supplementary tables of open-access papers
Resource: https://rummagene.com/

Labelled up (57):
- ACTA1 (actin alpha 1, skeletal muscle)
- AGO3 (argonaute RISC catalytic component 3)
- AHCY (adenosylhomocysteinase)
- ATP5F1A (ATP synthase F1 subunit alpha)
- CASP7 (caspase 7)
- CNOT1 (CCR4-NOT transcription complex subunit 1)
- DET1 (DET1 partner of COP1 E3 ubiquitin ligase)
- EEF1A1 (eukaryotic translation elongation factor 1 alpha 1)
- EEF1A1P5 (eukaryotic translation elongation factor 1 alpha 1 pseudogene 5)
- EEF2 (eukaryotic translation elongation factor 2)
- EMB (embigin)
- HSPA1A (heat shock protein family A (Hsp70) member 1A)
- ITPR3 (inositol 1,4,5-trisphosphate receptor type 3)
- KRT18 (keratin 18)
- MDH2 (malate dehydrogenase 2)
- MET (MET proto-oncogene, receptor tyrosine kinase)
- NFIC (nuclear factor I C)
- OBSCN (obscurin, cytoskeletal calmodulin and titin-interacting RhoGEF)
- OPN1SW (opsin 1, short wave sensitive)
- P4HB (prolyl 4-hydroxylase subunit beta)
- PKN1 (protein kinase N1)
- PLCL1 (phospholipase C like 1 (inactive))
- PTP4A1 (protein tyrosine phosphatase 4A1)
- RETREG3 (reticulophagy regulator family member 3)
- RPL11 (ribosomal protein L11)
- RPL12 (ribosomal protein L12)
- RPL15 (ribosomal protein L15)
- RPL18 (ribosomal protein L18)
- RPL21 (ribosomal protein L21)
- RPL26 (ribosomal protein L26)
- RPL26L1 (ribosomal protein L26 like 1)
- RPL27 (ribosomal protein L27)
- RPL27A (ribosomal protein L27a)
- RPL3 (ribosomal protein L3)
- RPL32 (ribosomal protein L32)
- RPL34 (ribosomal protein L34)
- RPL37 (ribosomal protein L37)
- RPL4 (ribosomal protein L4)
- RPL7A (ribosomal protein L7a)
- RPLP1 (ribosomal protein lateral stalk subunit P1)
- RPS11 (ribosomal protein S11)
- RPS15 (ribosomal protein S15)
- RPS15A (ribosomal protein S15a)
- RPS19 (ribosomal protein S19)
- RPS21 (ribosomal protein S21)
- RPS23 (ribosomal protein S23)
- RPS26 (ribosomal protein S26)
- RPS26P11 (ribosomal protein S26 pseudogene 11)
- RPS3 (ribosomal protein S3)
- RPS7 (ribosomal protein S7)
- RPS8 (ribosomal protein S8)
- SKIC2 (SKI2 subunit of superkiller complex)
- SRCAP (Snf2 related CREBBP activator protein)
- TMED2 (transmembrane p24 trafficking protein 2)
- TRAF3IP2 (TRAF3 interacting protein 2)
- TUBA4A (tubulin alpha 4a)
- ZFYVE21 (zinc finger FYVE-type containing 21)

Set: PMC6728979-13227 2019 135 MOESM2 ESM.xlsx-Vestigial-winged UP-Unnamed 28
Study: PMC6728979
